Organism: Homo sapiens
Source: DisGeNET, all sources
Class: Disease or Syndrome

Score 0.3 or more (16):
- NOS3 (nitric oxide synthase 3)
- AGER (advanced glycosylation end-product specific receptor)
- HP (haptoglobin)
- THBS1 (thrombospondin 1)
- MTHFR (methylenetetrahydrofolate reductase)
- SERPINF1 (serpin family F member 1)
- ADCY3 (adenylate cyclase 3)
- ADCY8 (adenylate cyclase 8)
- ALB (albumin)
- FASLG (Fas ligand)
- ASS1 (argininosuccinate synthase 1)
- CASP3 (caspase 3)
- CREM (cAMP responsive element modulator)
- HMOX1 (heme oxygenase 1)
- RELA (RELA proto-oncogene, NF-kB subunit)
- THBS2 (thrombospondin 2)

Score 0.1 to 0.3 (8):
VEGFA, FN1, BDKRB1, PTK2B, ICAM1, NOS2, CCL2, SPARC

Score below 0.1, mostly text-mined (82):
MOK, ADM, AKR1B1, DPP4, EDN1, MPO, SERPINE1, PON1, PPARG, RENBP, SMPD1, AGT, AHR, AKT1, APOE, ATF3, CANX, CAT, CMA1, ACE, DUSP6, E2F1, EGFR, FGF2, GCG,
GLP1R, HMGB1, IAPP, IFIT3, IGF1, IGFBP7, IRAK1, ITGAM, KDR, KLK1, LGALS3, MSX2, TNFRSF11B, PLG, PON2, PPIA, PRKCB, MAPK3, MAPK7, PTEN, REN, SELL, SGK1, SOD1, SOD2,
TCF7L2, TFRC, TGFBI, TLR2, TNF, TNFRSF1A, TRAF6, VDR, FZD5, ARHGEF5, AOC3, SQSTM1, KLF4, RNF10, HPSE, JTB, STIP1, ADAMTS13, SERP1, NOP53, NOX4, CIP2A, TRIB3, CCDC8, OR10A4,
MIR126, MIR130A, MIR146A, MIR185, MIR200C, MIR216B, H3P7

Disease: Diabetic Angiopathies
UMLS: C0011875
